Organism: Danio rerio
Source: FishEnrichr library GO Biological Process 2018
Set type: genes annotated to a Gene Ontology biological process

Genes (29):
- cdc45 (CDC45 cell division cycle 45 homolog (S. cerevisiae))
- cdc7 (cell division cycle 7 homolog (S. cerevisiae))
- dna2 (DNA replication helicase/nuclease 2)
- mcm10 (minichromosome maintenance 10 replication initiation factor)
- mcmbp (minichromosome maintenance complex binding protein)
- mgme1 (mitochondrial genome maintenance exonuclease 1)
- orc1 (origin recognition complex, subunit 1)
- orc3 (origin recognition complex, subunit 3)
- orc4 (origin recognition complex, subunit 4)
- orc5 (origin recognition complex, subunit 5)
- orc6 (origin recognition complex, subunit 6)
- pola2 (polymerase (DNA directed), alpha 2)
- pold1 (polymerase (DNA directed), delta 1, catalytic subunit)
- pold2 (polymerase (DNA directed), delta 2, regulatory subunit)
- pole2 (polymerase (DNA directed), epsilon 2)
- polg (polymerase (DNA directed), gamma)
- poln (polymerase (DNA directed) nu)
- polq (polymerase (DNA directed), theta)
- prim1 (DNA primase subunit 1)
- primpol (primase and polymerase (DNA-directed))
- rfc2 (replication factor C (activator 1) 2)
- rfc3 (replication factor C (activator 1) 3)
- rfc4 (replication factor C (activator 1) 4)
- rfc5 (replication factor C (activator 1) 5)
- rpa1 (replication protein A1)
- si:dkey-28b4
- ssbp1 (single-stranded DNA binding protein 1)
- wdhd1 (WD repeat and HMG-box DNA binding protein 1)
- wrnip1 (WRN helicase interacting protein 1)

Set: DNA-dependent DNA replication (GO:0006261)
